microRNA set: AUGAUGA
Species: Homo sapiens
Database: miEAA, miRBase Seed family mature

microRNAs (1):
- hsa-miR-1272
